# PE(18:3(9Z,12Z,15Z)/20:4(5Z,8Z,11Z,14Z))

Organism: Homo sapiens
Source: Harmonizome dataset HMDB Metabolites of Enzymes
Set type: metabolite
Association: protein-metabolite associations by manual literature curation
Measurement: association by literature curation

Genes (42):
PEBP4, PEBP1, PLA2G2E, PLA2G1B, ATP8A2, PLD2, PLSCR5, ATP9A, PLSCR4, PISD, PEMT, ATP11C, PLA2G12B, PLD1, PLA2G10, ATP8B4, SELENOI, ATP10A, PLSCR2, ATP10B, ATP11B, PLA2G3, PLSCR1, ATP8A1, NAPEPLD,
PLSCR3, PLA2G2F, PLD4, ATP8B2, ATP8B3, ABHD4, PLA2G2D, ATP11A, ATP8B1, CEPT1, ATP10D, PLA2G4B, PLA2G5, PLA2G4A, PLA2G6, PLD3, PLTP

Link: http://www.hmdb.ca/metabolites/HMDB09168
